SARS1 (Homo sapiens): relations recorded in MSigDB transcription factor motif sets

SARS1 has its expression controlled by CEBPA; CEBPB; DDIT3; GFI1.